Organism: Arabidopsis thaliana
Source: Gene Ontology annotations
Aspect: biological process
Evidence codes: IBA biological aspect of ancestor

Genes annotated directly (1):
- AT2G26800 (Aldolase superfamily protein): involved in, IBA

GO term: ketone body biosynthetic process
The chemical reactions and pathways resulting in the formation of ketone bodies, any one of the three substances: acetoacetate, D-3-hydroxybutyrate (beta-hydroxybutyrate) or acetone. Biosynthesis involves the formation of hydroxymethylglutaryl-CoA, which is cleaved to acetate and acetyl-CoA.
Identifier: GO:0046951
Synonyms: ketogenesis; ketone body anabolism; ketone body biosynthesis; ketone body formation; ketone body synthesis
Parent terms: is a small molecule biosynthetic process; is a fatty acid derivative biosynthetic process
